# Combined oxidative phosphorylation defect type 8 ORPHA:319504

Organism: Homo sapiens
Source: Enrichr library Orphanet Augmented 2021
Set type: genes associated with a disease
Resource: http://www.orphadata.org/

Genes (101):
- AARS2 (alanyl-tRNA synthetase 2, mitochondrial)
- ATAD3A (ATPase family AAA domain containing 3A)
- ATAD3B (ATPase family AAA domain containing 3B)
- ATP13A1 (ATPase 13A1)
- BOP1 (BOP1 ribosomal biogenesis factor)
- CAD (carbamoyl-phosphate synthetase 2, aspartate transcarbamylase, and dihydroorotase)
- CCAR2 (cell cycle and apoptosis regulator 2)
- CCHCR1 (coiled-coil alpha-helical rod protein 1)
- CDAN1 (codanin 1)
- CEP131 (centrosomal protein 131)
- CEP72 (centrosomal protein 72)
- CHTF18 (chromosome transmission fidelity factor 18)
- CLUH (CLUH binding protein of NUMT mRNA)
- CPSF1 (cleavage and polyadenylation specific factor 1)
- DDX11 (DEAD/H-box helicase 11)
- DDX12P (DEAD/H-box helicase 12, pseudogene)
- DDX23 (DEAD-box helicase 23)
- DDX54 (DEAD-box helicase 54)
- DGCR8 (DGCR8 microprocessor complex subunit)
- DHX30 (DExH-box helicase 30)
- DHX37 (DEAH-box helicase 37)
- DNAJC11 (DnaJ heat shock protein family (Hsp40) member C11)
- EDC4 (enhancer of mRNA decapping 4)
- EEF2 (eukaryotic translation elongation factor 2)
- EHMT2 (euchromatic histone lysine methyltransferase 2)
- EIF3B (eukaryotic translation initiation factor 3 subunit B)
- EIF4G1 (eukaryotic translation initiation factor 4 gamma 1)
- ELAC2 (elaC ribonuclease Z 2)
- FASTKD4 (FASTK mitochondrial RNA regulator 4)
- GAPDHS (glyceraldehyde-3-phosphate dehydrogenase, spermatogenic)
- GCN1 (GCN1 activator of EIF2AK4)
- GTF3C1 (general transcription factor IIIC subunit 1)
- GTPBP3 (GTP binding protein 3, mitochondrial)
- HCFC1 (host cell factor C1)
- HGH1 (HGH1 cochaperone)
- HMGXB3 (HMG-box containing 3)
- ILF3 (interleukin enhancer binding factor 3)
- INCENP (inner centromere protein)
- INPP5E (inositol polyphosphate-5-phosphatase E)
- INTS1 (integrator complex subunit 1)
- LARS2 (leucyl-tRNA synthetase 2, mitochondrial)
- LETM1 (leucine zipper and EF-hand containing transmembrane protein 1)
- LMNB2 (lamin B2)
- LONP1 (lon peptidase 1, mitochondrial)
- LRRC45 (leucine rich repeat containing 45)
- MCM3AP (minichromosome maintenance complex component 3 associated protein)
- MSTO1 (misato mitochondrial distribution and morphology regulator 1)
- MTOR (mechanistic target of rapamycin kinase)
- MYBBP1A (MYB binding protein 1a)
- NAT10 (N-acetyltransferase 10)
- NCAPD2 (non-SMC condensin I complex subunit D2)
- NCAPH2 (non-SMC condensin II complex subunit H2)
- NCLN (nicalin)
- NEURL4 (neuralized E3 ubiquitin protein ligase 4)
- NOC2L (NOC2 like nucleolar associated transcriptional repressor)
- NOL6 (nucleolar protein 6)
- NUP188 (nucleoporin 188)
- NUP205 (nucleoporin 205)
- PDCD11 (programmed cell death 11)
- PES1 (pescadillo ribosomal biogenesis factor 1)
- PFAS (phosphoribosylformylglycinamidine synthase)
- POLD1 (DNA polymerase delta 1, catalytic subunit)
- POLE (DNA polymerase epsilon, catalytic subunit)
- POLG (DNA polymerase gamma, catalytic subunit)
- POLR1A (RNA polymerase I subunit A)
- POLRMT (RNA polymerase mitochondrial)
- PPRC1 (PPARG related coactivator 1)
- PSMD3 (proteasome 26S subunit, non-ATPase 3)
- RANGAP1 (Ran GTPase activating protein 1)
- RECQL4 (RecQ like helicase 4)
- RNF40 (ring finger protein 40)
- RPAP1 (RNA polymerase II associated protein 1)
- RRP1B (ribosomal RNA processing 1B)
- RTEL1 (regulator of telomere elongation helicase 1)
- SARS2 (seryl-tRNA synthetase 2, mitochondrial)
- SCRIB (scribble planar cell polarity protein)
- SF3B3 (splicing factor 3b subunit 3)
- SKIC2 (SKI2 subunit of superkiller complex)
- SMG5 (SMG5 nonsense mediated mRNA decay factor)
- SMPD4 (sphingomyelin phosphodiesterase 4)
- SNAPC4 (small nuclear RNA activating complex polypeptide 4)
- SNRNP200 (small nuclear ribonucleoprotein U5 subunit 200)
- SRRT (serrate, RNA effector molecule)
- SSRP1 (structure specific recognition protein 1)
- TBL3 (transducin beta like 3)
- TCOF1 (treacle ribosome biogenesis factor 1)
- TELO2 (telomere maintenance 2)
- THOP1 (thimet oligopeptidase 1)
- TMEM201 (transmembrane protein 201)
- TONSL (tonsoku like, DNA repair protein)
- TOP3B (DNA topoisomerase III beta)
- TRAP1 (TNF receptor associated protein 1)
- TTLL12 (tubulin tyrosine ligase like 12)
- VARS1 (valyl-tRNA synthetase 1)
- VARS2 (valyl-tRNA synthetase 2, mitochondrial)
- WDR4 (WDR4 tRNA N7-guanosine methyltransferase non-catalytic subunit)
- WDR5 (WD repeat domain 5)
- XPO5 (exportin 5)
- XRCC3 (X-ray repair cross complementing 3)
- ZNF282 (zinc finger protein 282)
- ZNF324B (zinc finger protein 324B)
